Organism: Homo sapiens
Source: ChEA3 tissue library, adipose
Content: genes co-expressed with the factor in samples of this tissue

Co-expressed genes (300):
PNMA5, PRR36, KLK4, GFY, REXO1L6P, RP11-989E6.11, GPR179, MUC6, GOLGA6L2, CPNE6, U82671.8, SLC22A8, RP11-98J23.1, CT476828.21, CT476828.5, AC069513.1, GRM4, APOC2, SPATA31B1P, KRTAP10-10, DDX11L16, KLK15, ZAN, OTOG, MFRP,
GNG13, SCRT2, HTR3C, RTP5, RP11-24M17.5, GOLGA6D, KCNC1, DNM1P31, RP11-1023L17.2, IGFN1, MUC2, KNCN, EPHA8, PAX2, CHRNA4, RP11-823P9.3, U82695.5, MUC4, LL0XNC01-16G2.1, RP3-407E4.3, ZDHHC22, PLA2G2F, CYP2F1, LHFPL4, DNAJB8,
RP11-794P6.2, FOXI2, ALG3P1, FGD5P1, CGB7, KCNJ9, POM121L3P, RP11-404K5.2, LLNLR-304A6.2, DNM1P34, POM121L6P, KCNH4, C19orf84, C3P1, CYP2A13, CAPN13, GOLGA8G, SPATA31A1, ACTL11P, USP17L11, JPH4, MUC12, EMX1, PLK5, CACNA1F,
CARMIL3, CYP2A7P1, TMEM179, SLC23A1, KRTAP10-11, PGLYRP2, OPN1MW, MUC3A, CFAP99, SPMAP2, RP11-104H15.12, TMEM91, TULP1, HTR1A, NCAN, AC009299.4, HTR6, FOXN1, PALM3, ACTL9, KLK3, SLC6A7, AC079355.1, ABC13-47488600E17.1, PNCK,
RP11-216N14.5, SLC6A11, C10orf71, SPATA31E3P, SLC6A3, PRR21, PAX4, HOXB1, MPIG6B, GRM2, ASIC4, ONECUT1, ST8SIA2, KLK2, TMEM235, RP1L1, ZIC3, COL2A1, C16orf96, ODAD3, TMPRSS6, RP11-483E23.2, FOXB1, SCRT1, HCN4,
MUC5B, SLC12A3, EPS8L3, OTX1, MUC17, DAO, ACTL6B, GSX1, AC026369.1, GGT3P, MAGEA4, NAT16, KCNT1, DISP3, ATP6V0CP1, CARMIL2, AC105339.1, CACNA1B, MAGEC3, ODAD1, RP11-147B8.4, SOHLH1, HRH3, AC114783.1, CCDC33,
RP11-797H7.1, AQP6, TBX6, PRR30, SLC34A1, INHBC, SYT3, RP11-798K23.3, FBN3, COX6B2, TUBB4A, SDR42E2, GPR55, GOLGA6L1, CACNG8, RASGEF1A, HAP1, REXO1L1P, FAM169BP, CALB1, LRTM2, SACK1C, CATSPERG, PSMB11, USP17L23,
PRSS27, MAPK4, GOLGA6L17P, RP11-240B13.2, IGFL1, C13orf42, ZFHX2, B3GALT5, SLC47A2, GRID2IP, IFNL3, KEL, RP11-432M8.5, RSPO4, TTC9B, CIMIP5, KLHL35, OPTC, ONECUT3, KRTAP10-9, TNFRSF13B, RP11-382D8.5, FGF22, SIAH3, RP11-1379J22.7,
AC008132.13, MUC5AC, SLC6A10P, PRRT1, RP11-342M3.2, DUOXA1, SDK2, GABRP, PROM2, SPACA6, PRSS33, DBF4B, AMHR2, OR10H5, IGLON5, KRT42P, LMX1B, GOLGA6L22, FAM90A27P, NPBWR2, DPYSL5, IGDCC3, ASCL1, CCDC27, IL13,
RP11-848G14.5, PPP2R2C, KRT9, VAX1, GPR148, BSND, KIR2DP1, KCND1, GJB4, STRC, LRFN2, ERVW-2, EIF4E1B, HMGB1P39, CTC-281F24.5, CUX2, FEV, OR5BD1P, TLCD3B, SLC22A7, ODF4, TEX13B, KRT3, FAM221B, KLK14,
ITIH6, FOXG1, CREB3L3, GOLGA6L6, SCGB3A2, MROH7, NIBAN3, CRX, MUCL3, FAM131C, CICP11, PRSS45P, OR10P1, RCVRN, USP17L24, USP17L25, USP17L26, RP11-702C7.2, NXF2B, KRTAP10-8, NXF5, ESPNP, ATP1A3, PRR20C, SSX2,
DKKL1, MAB21L4, MAGIX, RTBDN, MTND5P31, RP11-692E14.1, CYP8B1, B3GNT6, RUFY4, SPATA31A5, PLEKHD1, CABP2, RSPH10B2, TBC1D27P, VRTN, SRRM1P3, CT476828.20, GABRQ, FKBP4P7, RP11-395L14.13, PCSK5, RP11-814E24.1, KCNA7, AVPR1B, ABHD12B

Transcription factor: FOXP3 (forkhead box P3)
